iron ion transport
Arabidopsis thaliana, Gene Ontology annotations

The directed movement of iron (Fe) ions into, out of or within a cell, or between cells, by means of some agent such as a transporter or pore.

Identifier: GO:0006826
Synonyms: iron transport
Parent terms: is a transition metal ion transport
Child terms with annotated genes: iron import into cell (10); iron ion transmembrane transport (34); iron coordination entity transport (16); xylem-to-phloem iron transport (1)
Aspect: biological process
Evidence codes: IBA biological aspect of ancestor; IDA direct assay; IEA electronic annotation; IGI genetic interaction; IMP mutant phenotype; TAS traceable author statement

Genes annotated directly (10):
- IRT1 (iron-regulated transporter 1): acts upstream of or within, TAS PMID:11500563
- FER4 (ferritin 4): acts upstream of or within, IGI with FER3, FER1 PMID:18826427 | involved in, IEA
- AT3G58060 (Cation efflux family protein): acts upstream of or within, IGI with SGD:S000004210 PMID:28461400
- FER1 (ferretin 1): acts upstream of or within, IGI with FER4, FER3 PMID:18826427 | involved in, IEA
- FER3 (ferritin 3): acts upstream of or within, IGI with FER4, FER1 PMID:18826427 | involved in, IEA
- IRT3 (iron regulated transporter 3): acts upstream of or within, IMP PMID:19210716
- Mfl1 (Mitochondrial substrate carrier family protein): acts upstream of or within, IMP PMID:21371898
- FER2 (ferritin 2): involved in, IEA
- IREG2 (iron regulated 2): acts upstream of or within, IMP PMID:19861554 | involved in, IBA
- IRT2 (iron regulated transporter 2): acts upstream of or within, TAS PMID:11500563

Genes annotated directly: involved in, IBA (4):
- AT4G27850 (Glycine-rich protein family)
- IREG1 (iron regulated 1)
- IREG3 (iron-regulated protein 3)
- VIT1 (vacuolar iron transporter 1)

Shown not to apply (1):
- YSL2 (YELLOW STRIPE like 2): involved in, IDA PMID:15753101

Further genes annotated to more specific terms (42):
AT1G07025, ABCI1, FRO5, NRAMP3, AT4G27870, NRAMP5, MEB1, ABCI4, AT3G25190, FRO2, NRAMP4, FRO4, AT2G07768, AT1G07030, CCMFN2, FRO8, AT3G43660, YSL6, AT1G76800, FRO6, EIN2, TIC21, NRAMP2, AT2G30160, AT2G07783,
FRO3, AT1G74770, OPT3, ccb206, ABCI5, FRO7, YSL4, NRAMP1, ccmFN1, AT4G31040, AT1G18910, AT1G21140, MEB2, AT3G43630, NRAMP6, FRO1, FRD3
